Organism: Homo sapiens
Source: Enrichr library DisGeNET
Set type: genes associated with a disease
Resource: https://www.disgenet.org

Genes (12):
- CD28 (CD28 molecule)
- CTLA4 (cytotoxic T-lymphocyte associated protein 4)
- KDSR (3-ketodihydrosphingosine reductase)
- KRT16 (keratin 16)
- KRT17 (keratin 17)
- KRT6A (keratin 6A)
- KRT6B (keratin 6B)
- KRT83 (keratin 83)
- LORICRIN (loricrin cornified envelope precursor protein)
- TMC6 (transmembrane channel like 6)
- TMC8 (transmembrane channel like 8)
- TNFRSF1B (TNF receptor superfamily member 1B)

Gene list: Cutaneous plaque
